# GOBP_MATURATION_OF_LSU_RRNA_FROM_TRICISTRONIC_RRNA_TRANSCRIPT_SSU_RRNA_5_8S_RRNA_LSU_RRNA

Organism: Homo sapiens
Source: MSigDB 2026.2.Hs, GO biological process

maturation of LSU-rRNA from tricistronic rRNA transcript (SSU-rRNA, 5.8S rRNA, LSU-rRNA)

Members (28):
LAS1L, TSR2, PELP1, RRP15, ZNHIT3, MDN1, DDX54, MAK16, RPL7L1, RPF2, PES1, PAK1IP1, BOP1, WDR12, RPL7, RPL35, NOL9, SENP3, WDR18, RPL37, TEX10, PPAN, DDX18, FTSJ3, NSA2,
ZNHIT6, URB1, RBM34

Exact source: GO:0000463
